# DNA replication-dependent chromatin disassembly

Organism: Canis lupus familiaris
Source: Gene Ontology annotations
Aspect: biological process
Evidence codes: IEA electronic annotation

The disruption of nucleosomes during DNA replication to allow the replication machinery to access the DNA.

Genes annotated directly (3):
- ING5 (inhibitor of growth family member 5): involved in, IEA
- KAT7 (lysine acetyltransferase 7): involved in, IEA
- DAXX (death domain associated protein): involved in, IEA

Identifier: GO:0140889
Parent terms: is a chromatin organization
